Organism: Danio rerio
Source: Alliance of Genome Resources disease annotations
Evidence codes: IEA electronic annotation

Associated genes (40):
- bada (BCL2 associated agonist of cell death a): implicated via orthology, IEA based on Bad (Rno)
- ada (adenosine deaminase): marker via orthology, IEA based on ADA (Hsa)
- fas (Fas cell surface death receptor): marker via orthology, IEA based on Fas (Rno)
- mmp13b (matrix metallopeptidase 13b): marker via orthology, IEA based on Mmp13 (Rno)
- agt (angiotensinogen): implicated via orthology, IEA based on Agt (Rno)
- faslg (Fas ligand (TNF superfamily, member 6)): marker via orthology, IEA based on Faslg (Rno)
- mmp2 (matrix metallopeptidase 2): marker via orthology, IEA based on Mmp2 (Rno)
- angpt2a (angiopoietin 2a): marker via orthology, IEA based on Angpt2 (Rno)
- trpv1 (transient receptor potential cation channel, subfamily V, member 1): implicated via orthology, IEA based on Trpv1 (Rno)
- mmp9 (matrix metallopeptidase 9): marker via orthology, IEA based on Mmp9 (Rno)
- fosaa (Fos proto-oncogene, AP-1 transcription factor subunit a): implicated via orthology, IEA based on Fos (Rno)
- avp (arginine vasopressin): implicated via orthology, IEA based on Oxt (Rno)
- oxt (oxytocin): implicated via orthology, IEA based on Oxt (Rno)
- oxtra (oxytocin receptor a): implicated via orthology, IEA based on Oxtr (Rno)
- mmp30 (matrix metallopeptidase 30): marker via orthology, IEA based on Mmp3 (Rno)
- f13a1b (coagulation factor XIII A chain b): marker via orthology, IEA based on F13a1 (Rno)
- angpt1 (angiopoietin 1): marker via orthology, IEA based on Angpt1 (Rno)
- casp3a (caspase 3, apoptosis-related cysteine peptidase a): marker via orthology, IEA based on Casp3 (Rno)
- oxtrb (oxytocin receptor b): implicated via orthology, IEA based on Oxtr (Rno)
- ptger1c (prostaglandin E receptor 1c (subtype EP1)): implicated via orthology, IEA based on Ptger1 (Rno)
- fosab (Fos proto-oncogene, AP-1 transcription factor subunit b): implicated via orthology, IEA based on Fos (Rno)
- foxo4 (forkhead box O4): marker via orthology, IEA based on Foxo4 (Rno)
- bcl2l1 (BCL2 like 1): implicated via orthology, IEA based on Bcl2l1 (Rno)
- mapk3 (mitogen-activated protein kinase 3): implicated via orthology, IEA based on Mapk3 (Rno)
- col18a1a (collagen type XVIII alpha 1 chain a): marker via orthology, IEA based on Col18a1 (Rno)
- badb (BCL2 associated agonist of cell death b): implicated via orthology, IEA based on Bad (Rno)
- tek (TEK tyrosine kinase, endothelial): marker via orthology, IEA based on Tek (Rno)
- casp3b (caspase 3, apoptosis-related cysteine peptidase b): marker via orthology, IEA based on Casp3 (Rno)
- ptgs2b (prostaglandin-endoperoxide synthase 2b): implicated via orthology, IEA based on Ptgs2 (Rno)
- ptger1b (prostaglandin E receptor 1b (subtype EP1)): implicated via orthology, IEA based on Ptger1 (Rno)
- col18a1b (collagen type XVIII alpha 1 chain b): marker via orthology, IEA based on Col18a1 (Rno)
- cftr (CF transmembrane conductance regulator): implicated via orthology, IEA based on Cftr (Rno)
- cat (catalase): marker via orthology, IEA based on Cat (Rno)
- sst1.1 (somatostatin 1, tandem duplicate 1): marker via orthology, IEA based on Sst (Rno)
- bcl2a (BCL2 apoptosis regulator a): implicated via orthology, IEA based on Bcl2 (Rno)
- mapk1 (mitogen-activated protein kinase 1): implicated via orthology, IEA based on Mapk1 (Rno)
- ptger1a (prostaglandin E receptor 1a (subtype EP1)): implicated via orthology, IEA based on Ptger1 (Rno)
- fgf2 (fibroblast growth factor 2): implicated via orthology, IEA based on FGF2 (Hsa)
- hrh3 (histamine receptor H3): implicated via orthology, IEA based on Hrh3 (Rno)
- ptgs2a (prostaglandin-endoperoxide synthase 2a): implicated via orthology, IEA based on Ptgs2 (Rno)

Disease: gastric ulcer
Ulceration of the GASTRIC MUCOSA due to contact with GASTRIC JUICE. It is often associated with HELICOBACTER PYLORI infection or consumption of nonsteroidal anti-inflammatory drugs (NSAIDS).
Identifier: DOID:10808
Synonyms: acute gastric ulcer with haemorrhage and perforation; acute gastric ulcer with hemorrhage and obstruction; acute gastric ulcer with hemorrhage and perforation; acute gastric ulcer with hemorrhage and perforation, with obstruction; acute gastric ulcer with hemorrhage and perforation, without mention of obstruction; acute gastric ulcer with hemorrhage AND with perforation but without obstruction
Parent terms: is a peptic ulcer disease
